Set: mmu-miR-18b
Species: Mus musculus
Database: Enrichr library TargetScan microRNA 2017
Set type: predicted targets of a microRNA
Resource: http://www.targetscan.org/

Genes (1698):
2510039O18Rik, Aak1, Abca13, Abcb9, Dcc, Abcd2, Abce1, Abhd13, Abi3, Abitram, Abl1, Abl2, Ablim2, Ablim3, Abra, Abtb2, Acaca, Acad10, Acad8, Acap3, Acer2, Acsl6, Actb, Acvr1c, Adam11,
Adam19, Adamts14, Adamts17, Adamts2, Adamts5, Adat2, Adcy1, Adcy3, Adcy5, Add3, Adgrg1, Adgrl4, Adprhl1, Adprm, Adrb1, Aebp2, Afap1, Afap1l1, Aff1, Aff2, Aff4, Agbl5, Ager, Agfg1, Ago1,
Agpat2, Agpat3, Ahcy, Ahcyl1, Ak4, Akap9, Akr1b1, Akr1d1, Akt3, Alcam, Aldh5a1, Alpl, Amd1, Amigo2, Amot, Ampd2, Amt, Anapc2, Angptl2, Ank1, Ank2, Ank3, Ankmy2, Ankrd13a, Ankrd13c,
Ankrd23, Ankrd50, Ankrd52, Anln, Antxr1, Ap1s1, Ap2b1, Ap3s2, Apbb2, Aph1b, Aplf, Aplp1, Aplp2, Apool, Aptx, Aqp1, Aqp4, Arf3, Arg2, Arhgap1, Arhgap22, Arhgap23, Arhgap31, Arhgap5, Arhgef12,
Arhgef18, Arhgef33, Arhgef7, Arhgef9, Arid5b, Arih1, Arl13a, Arl15, Arl4c, Arpc2, Arpp19, Arrb1, Arsa, Asb11, Asb7, Ascl1, Asph, Astn1, Asxl2, Atad1, Atg14, Atg7, Atm, Atp11a, Atp13a1,
ATP5J2-PTCD1, Atp6v1c1, Atp6v1g2, Atp7b, Atp8a1, Atxn1, Atxn1l, Atxn2l, Atxn7, Atxn7l1, AW554918, Axl, B3gat1, B3gnt7, B4galnt4, B4galt6, Bach1, Bag5, Bbs1, Bbx, Bccip, Bcdin3d, Bcl6b, Bcl7a, Bcr,
Bdh2, Bean1, Bend3, Bhlhe22, Bicd2, Bmp10, Bmp8a, Bmpr1b, Bnip3, Brwd1, Brwd3, Bsn, Btg1, Btg3, Btn1a1, C11ORF87, C12ORF49, C15ORF38-AP3S2, C16ORF72, C17ORF100, C17ORF102, C18ORF63, C1ORF21, C1ql4, C20ORF194,
C20ORF202, C21ORF91, C22ORF39, C3ORF70, C4ORF46, C5ORF30, C5ORF49, C6ORF223, C8ORF34, C8ORF46, C8ORF58, C9ORF152, Ca13, Ca5b, Caap1, Cab39, Cables1, Cables2, Cabp4, Cabp7, Cachd1, Cacna1c, Cacnb2, Cacng2, Cadm2,
Cadps2, Calu, Camk2n1, Camkk2, Camsap2, Camta2, Canx, Card6, Caskin1, Casr, Cbl, Cbx5, Ccdc126, Ccdc134, Ccdc62, Ccdc73, Ccdc85c, Ccdc88a, Ccdc97, CCL16, Ccn2, Ccn4, Ccnc, Ccng1, Ccng2,
Cd151, Cd47, Cd93, Cd99l2, Cdc42, Cdc42ep3, Cdh6, Cdk13, Cdk16, Cdk18, Cdk19, Cdk2ap2, Cdk5rap1, Cdk5rap2, Cdk6, Cds1, Cds2, Ceacam1, Cebpg, Celf1, Celf4, Celsr1, Cemip, Cep164, Cep85l,
Cep95, Ces4a, Cfap44, Cfap69, Cfap97, Cggbp1, Chd6, Chic1, Chml, Chmp1a, Chmp6, Chrne, Chst11, Chst14, Chtf18, Chtf8, CHURC1-FNTB, Cimip2b, Cirbp, Cisd2, Ckap2l, Clasp2, Clcc1, Clcn6, Cldn15,
Clec1a, Clip3, Clk4, Clpsl2, Clptm1l, Clrn1, Clspn, Clu, Cmc4, Cmklr1, Cmtm6, Cmtr2, Cmya5, Cnga2, Cnga3, Cnot6l, Cntf, CNTNAP5, Cog5, Col24a1, Col25a1, Col4a3, Col5a1, Col5a2, Colgalt2,
Colq, Coq10b, Coq7, Coro2a, Cotl1, Cox11, Cpa6, Cpeb1, Cpeb3, Cpne1, Cpne3, Cpsf4, Creb5, Crebl2, Crebrf, Crebzf, Crhr1, Crim1, Cript, Crisp1, Crispld2, Crk, Crkl, Crot, Crppa,
Crtc1, Crtc3, Csnk1g1, Csrnp3, Csrp1, Ctdspl, Ctf1, Ctif, Ctnna1, Ctnnd2, Ctso, Cul2, Cul3, Cul9, Cx3cl1, Cxcl13, Cxcr2, Cxcr5, CXORF36, Cyb5d1, Cyfip2, Ahrr, Cyp27a1, Cyp4x1, Cytl1,
D630045J12Rik, Dab2, Daw1, DAZ1, DAZ2, DAZ3, DAZ4, Dazl, Dcaf5, Dcdc2a, Dchs1, Dclk1, Dclre1c, Dcp1a, Dcun1d5, Ddit4l, Ddx17, Ddx3y, Ddx42, Ddx47, Dedd, Def8, Dele1, Dennd4b, Deptor,
Deup1, Dgcr2, Dgcr6, DGCR6L, Dguok, Dhrs2, Dhx58, Dicer1, Dido1, Dip2b, Dip2c, Diras2, Dis3, Dlc1, Dlgap4, Dmac2, Dnah11, Dnajb4, Dnajc16, Dnajc18, Dnajc5, Dnm1l, Dnmt3b, Dock4, Dok4,
Dpp10, Dpy19l1, Dpy19l3, Dpysl2, Dsc2, Dsg2, Dusp16, Dusp3, Dusp4, Dusp8, Dvl3, Dyrk2, Dzip1, E2f2, Edem1, Eepd1, Efcab14, Efhc2, Efnb2, Efr3b, Egr1, Ehd1, Ehhadh, Ehmt1, Eif1ad,
Eif3a, Eif4b, Eif4h, Elavl1, Elk4, Ell, Eloa, Elof1, Elovl1, Emc1, Emp2, Emsy, Enah, Enc1, Endod1, Enpep, Entpd7, Epas1, Epb41l1, Epha10, Epha5, Epha6, Epha7, Epm2aip1, Epn3,
Erbb4, Ereg, Erg, Eri1, Erich3, Ermp1, Espnl, Esr1, Esr2, Etv6, Evc2, Eya4, F2rl2, Fads2, Faf2, Fam107a, Fam117b, Fam13b, Fam167a, Fam174b, Fam177a, Fam217b, Fam222a, Fam222b, Fam3c,
Fam81a, Fanca, Fancd2, Fastkd2, Fbln5, Fbn1, Fbxl2, Fbxl7, Fbxo22, Fbxo28, Fbxo32, Fbxo33, Fbxo34, Fbxo36, Fbxo40, Fbxo41, Fchsd2, Fer, Fgf1, Fgf14, Fgf2, Fgf23, Fgf5, Fgfr3, Fgl2,
Fhip2a, Fibcd1, Fibin, Fignl2, Fkbp14, Fmnl3, Fnbp1, Fndc3a, Fndc5, Fntb, Fosl2, Foxa1, Foxh1, Foxj2, Foxk1, Foxn1, Foxo3, Foxp1, Frem2, Frmd4a, Frmd7, Fry, Fryl, Fscn1, Fut9,
Fxr1, Fxyd3, Gab1, Gab2, GAB4, Gabra1, Gabrb2, Gabrb3, Gabre, Gabrg1, Gabrg2, Gabrp, Gadl1, Galnt14, Gata6, Gatad1, Gatad2b, Gatd3a, Gclc, Gdap2, Gdi1, Gfap, Gfod1, Gfpt1, Gid4,
Gid8, Gigyf1, Gk, Glce, Gli2, Glipr1, Glrb, Glt6d1, Gltp, Gm21992, Gml, Gnao1, Gnaz, Gng12, Gng3, Gnpda2, Gnrhr, Golga1, Gosr2, Gpc6, Gpd1, Gpd1l, Gpr107, Gpr37, Gprin1,
Gprin3, Gpx8, Gramd1a, Gramd1c, Gramd2a, Gramd4, Grhl2, Gria1, Grid2ip, Grik3, Grin2a, Grm6, Grpel2, Gsdma, Gse1, Gsk3b, Gspt1, Gstm5, Gtf3c4, Gucy1a1, Gys2, Hacl2, Hapln1, Has2, Haus5,
Haus6, Hccs, Hcfc1, Hcfc2, Hcn4, Hcst, Hdac4, Hdhd2, Hexim1, Hibadh, Hic2, Hif1a, Hipk2, Hipk4, Hivep2, HLA-DOB, Hmbox1, Hmgcll1, Hmgcs1, Hnrnpa3, Hnrnpdl, Hnrnpk, Hnrnpll, Hook3, Hoxc11,
Hp1bp3, Hpse2, Hrh4, Hsdl1, Hsf2, Hsf5, Hspa12b, HSPA6, Hunk, Hycc1, Icam2, Idh1, Iffo2, IFNL1, Ifnl2, Igf1, Igf2, Igf2bp1, Igf2bp2, Igsf3, Ikbke, Ikzf2, Ikzf4, Il11, Il13ra1,
Il17ra, Il17rd, Il17re, Il18bp, Il19, Il1a, Il24, Il36rn, Inka2, Ino80d, Inpp5e, Inppl1, Ipo4, Ipo9, Iqsec3, Irag1, Ireb2, Irf2, Irf6, Itch, Itga10, Itgal, Itih4, Itpr1, Itpripl2,
Ivd, Jade1, Jade2, Jmy, Jpt1, Kalrn, Kank2, Kat2b, Kat6a, Katnal1, Kazn, Kbtbd4, Kbtbd6, Kcmf1, Kcna1, Kcna2, Kcna6, Kcne1, Kcng4, Kcnh7, Kcnip1, Kcnj10, Kcnj12, Kcnj2, Kcnk10,
Kcnk2, Kcnn3, Kctd16, Kctd17, Kctd2, Kdelr2, Kdm2a, Kdm5b, Kdm7a, Khdc4, Khk, KIAA0408, KIAA1211, KIAA1324L, Kif12, Kif1a, Kif1b, Kif21b, Kif2c, Kif3b, Kif3c, Kif6, Kit, Klc2, Klf6,
Klhdc8a, Klhl15, Klhl20, Klhl25, Klhl32, Klhl40, Klhl42, Klk4, Kmt5a, Kpna1, Kpna6, Krabd3, Kremen1, Krt12, Ksr2, Kxd1, Kyat1, Lamc1, Lancl1, Larp1, Larp4, Lasp1, Nrl, Lcor, Lcorl,
Ldlrad4, Lep, Leprot, Lhfpl2, Lhfpl3, Lhfpl7, Lif, Limd2, Lin28a, Lipg, Lipt2, Lix1, Lmbr1, Lmx1b, Lonrf2, Lonrf3, Loxhd1, Loxl4, Lpcat1, Lpin1, Lpp, Lratd1, Lrba, Lrp3, Lrrc15,
Lrrc55, Lrrc8b, Lrrc8c, Lrrtm2, Lrtm2, Lsamp, Lsm14b, Ltbp2, Ltbr, Lypla1, Lyrm4, Lyrm7, Lysmd2, Lztfl1, Maff, Mageb1, Magi2, Mamdc2, Man1a2, Maneal, Maob, Map1b, Map2, Map2k4, Map3k1,
Map3k13, Map3k2, Map3k3, Map4, Map4k4, Map6, Map7d1, Mapk1, Mapk12, Mapk4, Mapk9, Mapkapk2, Mars2, Marveld1, Masp2, Mast4, Mat1a, Mavs, Mbl2, Mbnl1, Mbnl2, Mcph1, Mcur1, Mdga1, Mea1,
Med13, Mef2c, Mef2d, Megf6, Meis1, Meltf, Mesd, Mesp1, Mettl16, Mettl3, Mettl9, Mfn1, Mfsd8, Mgll, Mgrn1, Mical3, Micu1, Mid2, Mier1, Mip, Mitf, Mkln1, Mkrn1, Mkx, Mmp2,
Mms22l, Mnt, Mob2, Mocs3, Mospd3, Mprip, Mpv17, Mpzl2, Mr1, Mrc2, Mrpl17, Mrpl43, Mrps27, Ms4a1, Msl1, Msl2, Msr1, Mtcl3, Mtf1, Mtmr2, MTRNR2L1, Mturn, Muc15, Mvb12b, Mvk,
Myadm, Mycbp2, Mycn, Myl6, Mylip, Mylk, Mylk4, Myo1c, Myo5b, Myo6, Myoz2, Naa40, Naa50, Nab1, Nacc1, Nat8l, Nav1, Nav2, Ncam2, Nceh1, Nckipsd, Ncoa1, Ncoa5, Ndc1, Ndfip1,
Ndfip2, Ndufaf5, Ndufaf6, Ndufb11, Nebl, Necap2, Nedd1, Nedd9, Nek8, Nek9, Neu1, Neurl1b, Neurod1, Neurod4, Nexmif, Nfam1, Nfasc, Nfat5, Nfatc2ip, Nfe2l3, Nfix, Nherf1, Nhlh1, Nhlrc3, Nipal3,
Nkd1, Nktr, Nmt2, Nol6, Nono, Notch2, Npas2, Nploc4, Npr3, Nptxr, Npy2r, Nr1h2, Nr1i2, Nr2c2, Nr3c1, Nr3c2, Nr4a2, Nr4a3, Nrep, Nrg1, Nrip3, Nsd1, Nsd2, Nsmf, Ntrk2,
Nuak2, Nucks1, Nudt11, Nudt12, Nufip2, Nup58, Nusap1, Nwd1, Nxph1, Nxph3, Nynrin, Oas2, Olfm3, Olfml2b, Onecut2, Orai3, Osbpl3, Oscp1, Osgin2, Osmr, P3h4, Pabir2, Pabpc5, Pacs2, Pacsin1,
Pacsin2, Pacsin3, Paip2b, Pak6, Pag1, Pappa, Pate3, Pate4, Patj, Pax7, Pbx1, Pcdhga1, Pcdhga10, Pcdhga11, Pcdhga12, Pcdhga2, Pcdhga3, Pcdhga4, Pcdhga5, Pcdhga6, Pcdhga7, Pcdhga8, Pcdhga9, Pcdhgb1, Pcdhgb2, PCDHGB3,
Pcdhgb4, Pcdhgb5, Pcdhgb6, Pcdhgb7, Pcdhgc3, Pcdhgc4, Pcdhgc5, Pcgf3, Pck1, Pclo, Pcsk2, Pdcd6ip, Pde10a, Pde3a, Pde4d, Pde4dip, Pde5a, Pdgfra, Pdk1, Pdlim1, Pdxdc1, Pdzd2, Peak1, Pecam1, Peg10,
Per3, Pex11a, Pex26, Pex3, Pfkfb2, Pgrmc2, Phactr4, Phc3, Phf19, Phf2, Phf20l1, Phf6, Phf8, Phkg2, Phlda3, Phlpp2, Phykpl, Pias3, Pik3c2a, Pik3cd, Pik3r3, Pin1, Pitpnm2, Pitpnm3, Pkd1l2,
Pkib, Pknox1, Plag1, Plagl2, Plcl2, Plekhb1, Plekhg2, Plekhm3, Plxna1, Plxna4, Pmepa1, Pnck, Pnkd, Popdc1, Pou2f1, Pou4f1, Pou4f2, Pou6f1, Ppara, Pphln1, Ppm1l, Ppp1r2, Ppp1r27, Ppp2r3a, Ppp2r5c,
Ppp6c, Prdm6, Prdx6, Prelid2, Mbp, Prickle2, Prim2, Prkaa2, Prkab1, Prkacb, Prkar1b, Prkcb, Prlr, Prnd, Prok2, Proser2, Prpf4b, Prph2, Prr14l, Prtg, Psapl1, Psd3, Psmc3ip, Psmd13, Psme3ip1,
Ptcd1, Ptchd1, Pten, Ptf1a, Ptger3, Ptgfr, Ptgfrn, Ptgr3, Ptp4a3, Ptpn1, Ptpn13, Ptpn14, Ptpn2, Ptpn20, Ptpn3, Ptprb, Ptpre, Ptprt, Purb, Pus1, Pus10, Pxdn, Pxn, Pygo2, Qki,
Qpctl, Qprt, Rab11fip2, Rab11fip4, Rab11fip5, Rab18, Rab1b, Rab21, Rab5b, Rab5c, Rabgap1, Rabgef1, Rabif, Rabl2, RABL2B, Rabl6, Racgap1, Rad51b, Ralgapa2, Ralgapb, Ran, Ranbp10, Rangap1, Rapgef4, Rapgef5,
Rapgef6, Rarres2, Rasa1, Rasa3, Rasal2, Rasgrp1, Rassf8, Rbm12, Rbm19, Rbm27, Rbm4, Rbms1, Rbms3, Rcn1, Rcbtb1, Rcor1, Rcor3, Rd3, Recql4, Reep1, Reep4, Rell2, Relt, Repin1, Reps2,
Rexo2, Rexo4, Rfc3, Rfx1, Rgma, Rgs11, Rgs13, Rgs3, Rgs6, Rgs7bp, Rhbdd1, Rhobtb1, Rhoj, Ric3, Ric8b, Rimbp2, Rimkla, Rims2, Rims3, Rims4, Ripk1, Rlim, Rnaseh2c, Rnf11, Rnf126,
Rnf144a, Rnf157, Rnf19a, Rnf216, Rnf41, Rnf44, Rnft1, Robo2, Ror2, Rora, Rpa1, Rpia, Rpp25, Rprd1a, Rprd1b, Rps6ka5, Rps6kc1, Rrp15, Rrp7a, Rsu1, Rtkn2, Rtl6, Rtl9, Rtn3, Rundc3a, Runx1,
S1pr1, Samd4, Sar1a, Sart3, Satb1, Satb2, Saxo6, Sc5d, Scai, Scd1, Scel, Scly, Scmh1, Scml4, Scn1a, Scn3a, Scnn1a, Scrn1, Sdc2, Sdc3, Sdc4, Sec14l5, Secisbp2, Secisbp2l, Selenoi,
Sema5a, Sema6a, Sema6c, Senp6, Septin11, Septin6, Serpinb9, Serpinc1, Serpine1, Sertm1, Setbp1, Setx, Sf3b1, Sfta3, Sp5, Sfxn5, Sgcd, Sgms2, Sh3bgrl2, Sh3bp4, Sh3gl1, Sh3gl2, Sh3pxd2a, Sh3pxd2b, Sh3rf1,
Sh3tc2, Shc3, Shisa6, Shox2, Shq1, Shroom4, Siah3, Sike1, Sim2, Sir2l1, Six3, Slain2, Slc12a6, Slc13a3, Slc14a1, Slc16a1, Slc17a9, Slc1a2, Slc23a1, Slc24a2, Slc25a15, Slc25a16, Slc25a23, Slc25a32, Slc25a45,
Slc26a2, Slc26a7, Slc26a9, Slc29a4, Slc2a12, SLC2A14, Slc2a3, Slc30a10, Slc30a7, Slc34a2, Slc35a2, Slc35e1, Slc35e4, Slc38a9, Slc40a1, Slc45a2, Slc46a1, Slc46a3, Slc47a2, Slc49a4, Slc5a12, Slc66a3, Slc6a17, Slc6a2, Slc6a6,
Slc6a9, Slc7a11, Slc7a2, Slc8a2, Slc9a6, Slc9a8, Slco3a1, Slco4c1, Slfnl1, Slitrk1, Smad2, Smad3, Smad4, Smad9, Smap2, Smarcc1, Smcr8, Smg1, Smg5, Smg7, Smim15, Smpx, Snip1, Snn, Snrnp48,
Sntg2, Snx10, Snx13, Snx33, Sobp, Socs4, Socs5, Sod3, Son, Sorbs2, Sorcs3, Sorl1, Sos1, Sost, Sox21, Sox6, Sox7, Sp1, Sp6, Spata13, Spata6l, Spats2l, Spcs3, Spi1, Spin1,
Spns2, Spock1, Spock2, Spred1, Spry3, Spry4, Spryd4, Sptb, Sptssb, Srebf1, Srek1ip1, Srgap1, Srl, Srp72, Ss18, Ssh1, Ssh2, Sstr5, St3gal2, St6gal1, St6gal2, St6galnac2, St8sia1, St8sia2, St8sia3,
Stab2, Stam2, Stard13, Stat1, Stc2, Stk26, Stk35, Stk4, Strip1, Strn4, Stx17, Stx1b, Stxbp4, Stxbp5, Stxbp5l, Suco, Sufu, Sult4a1, Sumf1, Sv2b, Swt1, Syn2, Syncrip, Syndig1l, Syngap1,
Synj1, Synj2bp, Synpo, Synpo2, Sypl1, Sypl2, Sys1, Syt13, Syt6, Syt7, Taf1, Taf5l, Taf8, Tal1, Tanc2, Taok1, Taok3, Tardbp, Tasor, Tbc1d14, Tbc1d22a, Tbc1d23, Tbc1d30, Tbcd, Tbx6,
Tcaim, TCP10L2, Tcp11, Tecpr2, Ten1, Tenm1, Tenm4, Tent5a, Tet2, Tex2, Tex29, Tfap2b, Tfdp2, Tgfb2, Tgif2, Tgm2, Tgoln2, Thap11, Thap2, Thap3, Thbd, Thbs1, Themis2, Thrb, Thsd4,
Thsd7a, Tia1, Timcc, Tlcd1, Tll2, Tlr4, Tm2d2, Tm4sf1, Tmem100, Tmem101, Tmem117, Tmem127, Tmem138, Tmem140, Tmem151a, Tmem154, Tmem167, Tmem167b, Tmem170b, Tmem192, Tmem209, Tmem216, Tmem229b, Tmem237, Tmem248,
Tmem25, Tmem255a, Tmem260, Tmem45a, Tmem52b, Tmem65, Tmem9, Tmod3, Tmprss13, Tmprss2, Tmprss3, Tmx4, Tnfaip1, Tnfaip3, Tnfrsf21, Tnfsf10, Tnik, Tnip2, Tnni1, Tnrc6b, Tor1aip1, Tox4, Tpm1, Tppp, Tradd,
Trak1, Trak2, Tram2, Trank1, Trappc10, Trappc2, Trib2, Trib3, Trim14, Trim2, Trim29, Trim35, Trim50, Trim68, Trim8, Triobp, TRL-AAG2-3, Trp53inp2, Trpc4, Trpc5, Trpv3, Tsc1, Tshz3, Tslp, Tsn,
Tspyl4, Ttbk1, Ttbk2, Ttc9b, Ttll10, Ttll2, Ttll4, Ttyh2, Tubb4a, Tuft1, Tulp4, Twsg1, Txlna, Txndc5, Tyk2, U2surp, Uba6, Ubald1, Ubap2, Ube2a, Ube2b, Ube2d4, Ube2g1, Ube2g2, Ube2k,
Ube2z, Ube3b, Ubn1, Ubr1, Ubr5, Ubtd2, Ubxn10, Uck2, Ucp3, Uhmk1, Ung, Upk1a, Uqcc1, Urm1, Usp13, Usp24, Usp31, Usp38, Usp49, Uty, Vamp4, Vamp8, Vat1l, Vav2, Vgll3,
Vipas39, Vma21, Vma22, Vps13d, Vps39, Vps53, Vps54, Vsir, Vstm4, Wars2, Wbp2, Wdr20, Wdr4, Wdr59, Wdr82, Wdr91, Wfdc12, Wfikkn2, Wnk1, Wnk3, Wnt2, Wnt2b, Wnt7b, Wwox, Wwtr1,
Xkr4, Xpo4, Xpr1, Xrn1, Xylt2, Ypel2, Ypel5, Ywhab, Ywhag, Zbtb21, Zbtb4, Zbtb42, Zbtb44, Zbtb47, Zc2hc1a, Zc3h12b, Zc3h12c, Zc3h7b, Zcchc24, Zdbf2, Zdhhc2, Zdhhc3, Zer1, Zfand5, Zfp207,
Zfp217, Zfp24, Zfp276, Zfp280c, Zfp3, Zfp326, Zfp329, Zfp367, Zfp36l1, Zfp385b, Zfp41, Zfp451, Zfp518b, Zfp532, Zfp568, Zfp574, Zfp592, Zfp609, Zfp618, Zfp62, Zfp639, Zfp661, Zfp704, Zfp706, Zfp711,
Zfp746, Zfp750, Zfp775, Zfr, Zfyve16, Zic2, Zic5, Zkscan2, Zmat3, ZNF169, ZNF274, ZNF275, ZNF395, ZNF398, ZNF483, ZNF558, ZNF783, ZNF831, Zranb3, Zscan30, Zxdc
